# RNA (guanine-N7)-methylation

Organism: Arabidopsis thaliana
Source: Gene Ontology annotations
Aspect: biological process
Evidence codes: IBA biological aspect of ancestor; IEA electronic annotation

The addition of a methyl group to the N7 atom in the base portion of a guanine nucleotide residue in an RNA molecule.

Genes annotated directly (2):
- TRM82 (Transducin/WD40 repeat-like superfamily protein): involved in, IEA
- AT5G24840 (tRNA (guanine-N-7) methyltransferase): involved in, IBA

Further genes annotated to more specific terms (5):
- AT3G52210 (S-adenosyl-L-methionine-dependent methyltransferases superfamily protein)
- AT5G50110 (S-adenosyl-L-methionine-dependent methyltransferases superfamily protein)
- AT5G17660 (tRNA (guanine-N-7) methyltransferase)
- RID2 (S-adenosyl-L-methionine-dependent methyltransferases superfamily protein)
- AT3G20650 (mRNA capping enzyme family protein)

Identifier: GO:0036265
Parent terms: is a RNA methylation
Child terms with annotated genes: rRNA (guanine-N7)-methylation (2); tRNA (guanine-N7)-methylation (3); RNA 5'-cap (guanine-N7)-methylation (2)
